ZKSCAN7 (zinc finger with KRAB and SCAN domains 7)
Homo sapiens, ChEA3 tissue library, colon

Content: genes co-expressed with the factor in samples of this tissue

Co-expressed genes (300):
CCDC181 FMO2 PHF24 SCN2A ZNF573 CCDC180 KIAA1614 HDX CTNNA2 ZNF583 FXYD6-FXYD2 RP11-434D12.1 POLR1HASP CYP4B1 ANKFN1 CRISPLD1 SYT16 IFT38 CCDC200 RGS9 ZNF23 ZNF345 ESRRAP2 CHFR FAM161B
RP11-15B24.5 DIRC3 AC005154.7 ZBTB32 SCN1A PGAM2 AMZ1 ZNF154 SMIM26 CAMK2A METTL21EP AC093642.5 NRG2 RP11-52B19.10 DNM1P51 BX004987.1 RP11-726G1.1 PDE6B RBFOX1 CELF6 PKD2L2 BMS1P1 CACNA2D3 EIF4ENIF1 RP11-480I12.9
TMC3 CC2D2B TPTEP1 LRRC7 SERHL2 RP11-504P24.3 ZNF19 GNB5 SEPTIN7P2 RP11-167N24.3 FAM184A RP1-274L7.4 PPP2R2B RP11-755J8.1 ERICH6 AC002429.5 NR2E3 MTUS2 LINC01347 RP11-454P7.3 RPL23AP87 ACYP2 MYOT ZNF404 ZNF717
DLGAP2 RP3-449O17.1 CFAP61 PEX5L FGF14 LINC00680 SLC71A3P RHEX SEPTIN14P19 ABRAXAS1 TSGA13 RP11-252A24.2 TMEM231 GFOD3P CPHL1P SERTAD4BP ZNF135 FRRS1L PRICKLE1 ARMH4 GYPA PABPC1L2A TPRG1 ATP8A2 BP-2189O9.2
PTPRQ BRD3OS ADCY2 CYP17A1 TTC6 ZNF969P TCTN2 MRPS31P5 SSPOP EXO5 KIZ LASP1NB ZNF605 CARD14 CLEC20A ZNF383 GALNT16 DYDC1 TMEM191C GRIP2 GSTM5 CEP164P1 AC010980.2 CADM3 GRM3
CDH9 ZNF785 TMEM132D MLIP HOMER2 COX7BP2 ZNF705EP FADS2B ZNF512 ZC3H10 LGI1 CTD-2285G11.1 AKR1C8 NOS2P3 HEATR4 CD5L CH17-472G23.2 SEC22B BCORP1 LRRC77P MARCHF10 DNAJB13 GFAP PRPH SMIM8
CTXND1 RALYL VIT CTD-2311M21.2 ZFP90 CLVS2 PTPRN RP11-586D19.1 ZC3H6 MYLK4 PCBP3 ZNF875 DRC11 ENPP7P8 CES1P1 KRTAP5-11 LINC00674 PZP2P AC007875.2 VPS11 LRCH3 COL28A1 ZNF701 RP11-17M15.2 RBMY2NP
ADRA1A NKAP ARHGEF25 SPECC1L-ADORA2A AMPH HFM1 PRKN OFD1P6Y FAM238A ZMYND10 RUNDC3A SLC25A51 SHISAL2A RP11-260N14.1 CDC27P2 RP11-100G15.10 KCTD16 SCAND2P ZC3H12B ZNF225 LOXHD1 ZNF571 SLC47A1 LINC03124 FMN2
INSL6 GRM5 DNAAF4 RP11-381O7.3 AL365273.1 TIMM23B CCDC179 CSPG4P11 PAQR7 ADAM20P1 LRRC74BNL RP1-283E3.4 KHDRBS2 BMS1P2 OLFM3 SBF2 ERICH3 ATCAY FER1L5 XKR4 ZNF718 FPGT-TNNI3K VIPR2 KIF28P TOR1AIP1
HTR2A CDC50CP CR848007.2 LGALS17A USP9YP14 CASQ1 CACNB2 RP11-340E6.1 RP4-809F18.1 CCDC192 ZNF550 THSD7B PDXDC2P FAM182B LLNLF-187D8.1 ZFP82 CFAP70 RFTN2 ANKRD20A5P ZNF883 HSFY2 RP11-351O2.2 RP11-6L6.2 WEE2 AC016582.2
PGA5 TRGV3 C2orf92 GTF2IP12 RP11-244E17.1 BPIFB9P ATP2B2 ATP8A2P1 HMGN2P46 ZCCHC18 AC000095.12 RFPL1 ALG1L2 GOLGA8R ERLEC1P1 RBMS3 BEAN1 RP11-113D6.10 ACSM4 INMT-MINDY4 C5orf67 RP11-508N22.9 FAM229B LGALS9DP OR7E126P
ZNF133 BMS1P4 RBAK-RBAKDN CHST12 RP11-353N4.5 LRRC37BP1 RP11-526A4.1 HCG22 L3MBTL1 ZNF385C QTMAN TDH FAM153CP ABCC8 RP5-1173I20.1 PDE1A CTF1 DRC1 ANKRD20A17P ZFP92 PARGP1 ENPP7P1 RP11-586K12.13 RP11-111F5.5 ZNF891
